Set: TBC/RABGAPs
Species: Homo sapiens
Database: Harmonizome dataset Reactome Pathways 2024
Link: https://reactome.org/PathwayBrowser/#/R-HSA-8854214
Set type: pathway
Association: protein-pathway associations from curated pathways
Measurement: association by literature curation

Genes (45):
- ARF6 (ARF GTPase 6)
- GABARAP (GABA type A receptor-associated protein)
- GABARAPL2 (GABA type A receptor associated protein like 2)
- GGA1 (golgi associated, gamma adaptin ear containing, ARF binding protein 1)
- GGA2 (golgi associated, gamma adaptin ear containing, ARF binding protein 2)
- GGA3 (golgi associated, gamma adaptin ear containing, ARF binding protein 3)
- MAP1LC3B (microtubule associated protein 1 light chain 3 beta)
- OPTN (optineurin)
- POLG (DNA polymerase gamma, catalytic subunit)
- RAB11A (RAB11A, member RAS oncogene family)
- RAB11B (RAB11B, member RAS oncogene family)
- RAB33A (RAB33A, member RAS oncogene family)
- RAB33B (RAB33B, member RAS oncogene family)
- RAB35 (RAB35, member RAS oncogene family)
- RAB4A (RAB4A, member RAS oncogene family)
- RAB5A (RAB5A, member RAS oncogene family)
- RAB5B (RAB5B, member RAS oncogene family)
- RAB5C (RAB5C, member RAS oncogene family)
- RAB6A (RAB6A, member RAS oncogene family)
- RAB6B (RAB6B, member RAS oncogene family)
- RAB7A (RAB7A, member RAS oncogene family)
- RAB7B (RAB7B, member RAS oncogene family)
- RAB8A (RAB8A, member RAS oncogene family)
- RAB8B (RAB8B, member RAS oncogene family)
- RABEP1 (rabaptin, RAB GTPase binding effector protein 1)
- RABGAP1 (RAB GTPase activating protein 1)
- RABGEF1 (RAB guanine nucleotide exchange factor 1)
- SYTL1 (synaptotagmin like 1)
- TBC1D10A (TBC1 domain family member 10A)
- TBC1D10B (TBC1 domain family member 10B)
- TBC1D10C (TBC1 domain family member 10C)
- TBC1D13 (TBC1 domain family member 13)
- TBC1D14 (TBC1 domain family member 14)
- TBC1D15 (TBC1 domain family member 15)
- TBC1D16 (TBC1 domain family member 16)
- TBC1D17 (TBC1 domain family member 17)
- TBC1D2 (TBC1 domain family member 2)
- TBC1D20 (TBC1 domain family member 20)
- TBC1D24 (TBC1 domain family member 24)
- TBC1D25 (TBC1 domain family member 25)
- TBC1D3 (TBC1 domain family member 3)
- TBC1D7 (TBC1 domain family member 7)
- TSC1 (TSC complex subunit 1)
- TSC2 (TSC complex subunit 2)
- ULK1 (unc-51 like autophagy activating kinase 1)
